Organism: Canis lupus familiaris
Source: Gene Ontology annotations
Aspect: biological process
Evidence codes: IEA electronic annotation; ISS sequence or structural similarity

Genes annotated directly (1):
- CLU (clusterin): involved in, IEA; ISS

Further genes annotated to more specific terms (10):
A0A8I3S1U9 A2M C4BPB CD59 LOC100855476 LOC102156626 LOC490269 SERPING1 SUSD4 VSIG4

GO term: negative regulation of complement activation
Any process that stops, prevents, or reduces the frequency, rate or extent of complement activation.
Identifier: GO:0045916
Synonyms: down regulation of complement activation; down-regulation of complement activation; downregulation of complement activation; negative regulation of complement cascade
Parent terms: is a negative regulation of immune effector process; is a negative regulation of humoral immune response; is a regulation of complement activation
Regulates: negatively regulates complement activation
Child terms with annotated genes: negative regulation of complement activation, lectin pathway (2); negative regulation of activation of membrane attack complex (2); negative regulation of complement activation, alternative pathway (2); negative regulation of complement activation, classical pathway (6)
